# TET2 (tet methylcytosine dioxygenase 2)

Organism: Homo sapiens
Source: ChEA3 tissue library, all tissues
Content: genes co-expressed with the factor in samples of this tissue

Co-expressed genes (300):
LYST ADAM32 SMCHD1 SZT2 CFLAR SSH2 TMEM154 LRRK2 TRAPPC3L CYP46A1 DOCK8 TLR1 PTPRC ANKRD44 RNASEL SORL1 AC093642.5 KRIT1 TSC22D2 USP15 RP11-574M7.1 CDK13 RPS4XP5 XAF1 RP11-123C5.5
LYN FBXO15 MXD1 RESF1 TLR6 SLC12A6 CR1 CEP192 RP11-34P1.4 RNF149 APAF1 AKAP13 RP11-749H20.3 IRAK3 RP11-504P24.3 RP11-586E1.1 PLXNC1 ATM DOCK2 DCLK3 RP11-552O4.2 SPMIP3 NIBAN1 IQCF3 KYNU
RIPOR2 TCP11L2 TLR8 BACH1 PRR11 FGL2 PIK3CG ADGRE2 DDX60L STK4 TLR4 UTRN ALPK1 AOAH CLEC7A NIN RASSF2 DOCK11 HERC2P4 IFNL1 MEFV VPS13C CYB5R4 AP000769.1 AC013264.1
REL CTSS FYB1 ASB4 TUT7 MBNL1 RP11-925D8.3 RP3-455J7.3 RP11-91P24.1 ATXN2 VNN2 MNDA GVINP1 KDM7A P2RY13 NAMPT VNN3P TLR2 EPB41 FPR2 NCF2 SP100 MAP3K2 RP11-64D22.1 WFDC11
ARHGAP26 STEAP4 WIPF1 GBP4 SMG1 JAML SFT2D2 APOL6 FRK GCA LILRA1 SMG1P1 CLEC12A BLTP1 PCNX1 ATP10B MTND5P32 ARHGAP15 RNF213 HERC1 RNF169 GPCPD1 PTPRJ IL17RA LIPN
NHSL2 PARP14 DENND3 PARP8 PTPRE B4GALNT2 LNPEP DOCK5 CCDC125 MARCHF8 RPAP2 MKRN1 RICTOR XRN1 TRANK1 TIGD1 TREML4 EVI2B KAT6A MYCBP2 MCTP2 LCP1 MCL1 TMEM14EP CCDC169
NAIP NOTCH2NLA RP1-190J20.2 DMXL2 NCKAP1L THEMIS2 HELB TREM1 RTEL1P1 SPG11 MPEG1 MAP3K1 NCOA4 CREBRF MED13L DCAF12 ITSN2 RP11-87C12.2 SPATA20P1 SRD5A1 OGFRL1 TMEM71 ZBTB37 CPPED1 PELI1
MX2 TNFRSF10C FCGR2C ADGRE3 SLC25A37 IGSF6 SIRPB1 MTND5P24 RP11-81A22.5 SULT1B1 ATXN7 SAMHD1 FCRL5 CLEC4E SOS2 SIRPB2 ZEB2 NOD2 LRRFIP1 BOD1L1 DDHD1 JAK2 MTCYBP23 MARF1 ERBIN
MDM4 RIOK3 CSF2RB FRY BIRC6 OSBPL8 ZNF37BP HACD4 CASP4 TRIM58 SELL FBXL5 AC008072.1 TRIM22 FAM228B CLN5 INTU ADGRE1 ITGAX GOLGA5P1 BNIP3L GLT1D1 CYLD VPS13B N4BP2L2
STX11 KIAA1328 MACF1 IGF2R ITGA4 NLRP12 IL6R ARHGAP25 ATP9B HTN1 HLA-L CFAP69 HCLS1 ZNF37A LDHAL6CP SYK RP11-44F14.1 AC092066.6 KMT2C TENT5C MAP3K5 SAMD9 CASP8 CYBB FRYL
HSPE1P18 EPPIN SCAF11 DPYD MEGF9 CD302 SNCA ZNF471 JMJD1C HCK TEX9 MBNL3 NLRC4 DOCK10 WHAMMP3 MYO1F COL6A4P2 HECA AQP9 ERVW-1 FCGR1BP RILPL2 SMG1P3 OR11A1 CFP
WDFY3 INSYN2B TXNIP ARL11 TMEM182 YOD1 FBXO7 RP11-225N10.3 ODF2L NOPCHAP1 FAM47E SUGT1P3 CTB-133G6.1 SHOC1 CD53 ABO ADIPOR1 PROK2 RP11-632K20.7 TMEM212 CDC42SE1 CYTH4 WDR26 TBXAS1 HIPK3
